Organism: Mus musculus
Source: miEAA, NPInter mature

microRNAs (6):
mmu-miR-1190, mmu-miR-1224-5p, mmu-miR-1983, mmu-miR-382-3p, mmu-miR-411-3p, mmu-miR-412-3p

microRNA set: Slc36a1
